# multiple synostoses syndrome 4

Organism: Mus musculus
Source: Alliance of Genome Resources disease annotations
Evidence codes: IEA electronic annotation

A multiple synostoses syndrome that is characterized by fusion of carpal and tarsal bones, as well as conductive hearing loss and that has material basis in heterozygous mutation in the GDF6 gene on chromosome 8q22.

Associated genes (1):
- Gdf6 (growth differentiation factor 6): implicated via orthology, IEA based on GDF6 (Hsa)

Identifier: DOID:0081320
Synonyms: SYNS4
Parent terms: is a multiple synostoses syndrome
